Pterois antennata: curated Gene Ontology annotations
Source: UniProt-GOA
Evidence codes: IDA direct assay

venom-mediated disruption of extracellular matrix in another organism (biological process, GO:0044523)
- K7ZPU7 (Hyaluronidase): involved in, IDA PMID:24395601

hyalurononglucosaminidase activity (molecular function, GO:0004415)
- K7ZPU7: enables, IDA (has input hyaluronate) PMID:24395601

extracellular region (cellular component, GO:0005576)
- K7ZPU7: located in, IDA PMID:24395601
